Organism: Mus musculus (genes given as human orthologs)
Source: Harmonizome dataset MPO Gene-Phenotype Associations
Set type: phenotype
Association: gene-phenotype associations from phenotyping studies of knockout mice
Measurement: association by various assays depending on phenotype

Genes (17):
- AGT (angiotensinogen)
- PDSS2 (decaprenyl diphosphate synthase subunit 2)
- ACE (angiotensin I converting enzyme)
- ALMS1 (ALMS1 centrosome and basal body associated protein)
- GDNF (glial cell derived neurotrophic factor)
- PTGS2 (prostaglandin-endoperoxide synthase 2)
- XDH (xanthine dehydrogenase)
- TNS1 (tensin 1)
- COL4A5 (collagen type IV alpha 5 chain)
- ARHGDIA (Rho GDP dissociation inhibitor alpha)
- UOX (urate oxidase (pseudogene))
- SMAD3 (SMAD family member 3)
- CD151 (CD151 molecule (Raph blood group))
- SLC2A9 (solute carrier family 2 member 9)
- NFAT5 (nuclear factor of activated T cells 5)
- HTR3A (5-hydroxytryptamine receptor 3A)
- SLC7A9 (solute carrier family 7 member 9)

Gene set: tubulointerstitial nephritis
Link: http://www.informatics.jax.org/searches/Phat.cgi?id=MP:0011405
